Organism: Homo sapiens
Source: Enrichr library GeDiPNet 2023
Set type: genes associated with a disease
Resource: http://gedipnet.bicnirrh.res.in/

Genes (36):
- BMS1 (BMS1 ribosome biogenesis factor)
- CDH3 (cadherin 3)
- CLPB (ClpB family mitochondrial disaggregase)
- DHX40 (DEAH-box helicase 40)
- DSP (desmoplakin)
- EDA (ectodysplasin A)
- EDAR (ectodysplasin A receptor)
- EDARADD (EDAR associated via death domain)
- EVC (EvC ciliary complex subunit 1)
- EVC2 (EvC ciliary complex subunit 2)
- GJB6 (gap junction protein beta 6)
- HOXC13 (homeobox C13)
- IFT122 (intraflagellar transport 122)
- IFT43 (intraflagellar transport 43)
- IKBKG (inhibitor of nuclear factor kappa B kinase regulatory subunit gamma)
- ITGB4 (integrin subunit beta 4)
- KRT14 (keratin 14)
- KRT74 (keratin 74)
- KRT85 (keratin 85)
- MBTPS2 (membrane bound transcription factor peptidase, site 2)
- NECTIN1 (nectin cell adhesion molecule 1)
- NECTIN4 (nectin cell adhesion molecule 4)
- NFKBIA (NFKB inhibitor alpha)
- NLRP1 (NLR family pyrin domain containing 1)
- ODC1 (ornithine decarboxylase 1)
- ORAI1 (ORAI calcium release-activated calcium modulator 1)
- PKP1 (plakophilin 1)
- RHOA (ras homolog family member A)
- SMARCAD1 (SNF2 related chromatin remodeling ATPase with DExD box 1)
- TP63 (tumor protein p63)
- TSPEAR (thrombospondin type laminin G domain and EAR repeats)
- TSPEAR-AS1 (TSPEAR antisense RNA 1)
- TWIST2 (twist family bHLH transcription factor 2)
- WDR19 (WD repeat domain 19)
- WDR35 (WD repeat domain 35)
- WNT10A (Wnt family member 10A)

Gene set: Ectodermal Dysplasia
